EFS
Homo sapiens, Harmonizome dataset Pathway Commons Protein-Protein Interactions

embryonal Fyn-associated substrate. The longest protein isoform encoded by this gene contains an SH3 domain, which is known to be important in intracellular signal transduction. The protein encoded by a similiar gene in mice was shown to bind to SH3 domains of protein-tyrosine kinases. The function of this gene is unknown. Three alternatively spliced variants encoding different isoforms have been described for this gene. [provided by RefSeq, Mar 2013] (NCBI Entrez Gene Database, 10278)

Link: http://www.ncbi.nlm.nih.gov/gene/10278
Set type: interacting protein
Association: protein-protein associations from low-throughput or high-throughput protein-protein interaction data
Measurement: association by data aggregation

Genes (19):
- ABL1 (ABL proto-oncogene 1, non-receptor tyrosine kinase)
- APP (amyloid beta precursor protein)
- BCAR1 (BCAR1 scaffold protein, Cas family member)
- CRK (CRK proto-oncogene, adaptor protein)
- FYN (FYN proto-oncogene, Src family tyrosine kinase)
- GRB2 (growth factor receptor bound protein 2)
- LYST (lysosomal trafficking regulator)
- NCK1 (NCK adaptor protein 1)
- NPAS2 (neuronal PAS domain protein 2)
- PIK3R1 (phosphoinositide-3-kinase regulatory subunit 1)
- PLCG1 (phospholipase C gamma 1)
- PTK2 (protein tyrosine kinase 2)
- PTK2B (protein tyrosine kinase 2 beta)
- PTPN12 (protein tyrosine phosphatase non-receptor type 12)
- SH2D3C (SH2 domain containing 3C)
- SORBS3 (sorbin and SH3 domain containing 3)
- SRC (SRC proto-oncogene, non-receptor tyrosine kinase)
- TRAPPC6A (trafficking protein particle complex subunit 6A)
- UBC (ubiquitin C)
